Organism: Drosophila melanogaster
Source: Alliance of Genome Resources disease annotations
Evidence codes: IEA electronic annotation

Associated genes (16):
- Crk (Crk oncogene): implicated via orthology, IEA based on Crkl (Mmu)
- Dcr-1 (Dicer-1): implicated via orthology, IEA based on Dicer1 (Mmu)
- dsh (dishevelled): implicated via orthology, IEA based on DVL1 (Hsa), DVL1P1 (Hsa)
- enok (enoki mushroom): implicated via orthology, IEA based on Kat6a (Mmu)
- Es2 (Es2): implicated via orthology, IEA based on ess-2 (Cel)
- jumu (jumeau): implicated via orthology, IEA based on Foxn1 (Mmu)
- mbc (myoblast city): implicated via orthology, IEA based on Dock1 (Mmu)
- mRpL15 (mitochondrial ribosomal protein L15): implicated, CEA (P{GD11582}unspecified) PMID:34261699
- mRpL40 (mitochondrial ribosomal protein L40): implicated, CEA (P{GD16738}unspecified) PMID:34261699
- org-1 (optomotor-blind-related-gene-1): implicated via orthology, IEA based on TBX1 (Hsa), Tbx1 (Mmu), tbx1 (Dre)
- p120ctn (p120 catenin): implicated via orthology, IEA based on ARVCF (Hsa)
- PlexB (Plexin B): implicated via orthology, IEA based on Plxnd1 (Mmu)
- sea (scheggia): implicated, CEA (P{GD17700}unspecified) PMID:34261699
- sfl (sulfateless): implicated via orthology, IEA based on Ndst1 (Mmu)
- sog (short gastrulation): implicated via orthology, IEA based on Chrd (Mmu)
- Ufd1 (Ubiquitin fusion-degradation 1-like): implicated via orthology, IEA based on UFD1 (Hsa)

Disease: DiGeorge syndrome
A syndrome that has material basis in a large deletion of the chromosome 22q11.2 region which includes the DGS gene needed for development of the thymus and related glands with subsequent lack of T-cell production.
Identifier: DOID:11198
Synonyms: 22q11.2 deletion syndrome; 22q11.2DS; autosomal dominant Opitz G Bbb syndrome; chromosome 22q11.2 deletion syndrome; DGS; DiGeorge's syndrome
Parent terms: is a autosomal dominant disease; is a 22q11 Deletion Syndrome
